# NKX6-3

Organism: Homo sapiens
Source: miEAA, miRTarBase mature

microRNAs (14):
- hsa-miR-6804-3p
- hsa-miR-6887-3p
- hsa-miR-1306-5p
- hsa-miR-500a-3p
- hsa-miR-4667-3p
- hsa-miR-660-3p
- hsa-miR-6795-3p
- hsa-miR-6810-3p
- hsa-miR-5193
- hsa-miR-6826-3p
- hsa-miR-6801-3p
- hsa-miR-3130-3p
- hsa-miR-6749-3p
- hsa-miR-331-3p
